# Anterolateral visual area, layer 2/3

Organism: Mus musculus (genes given as human orthologs)
Source: Harmonizome dataset Allen Brain Atlas Adult Mouse Brain Tissue Gene Expression Profiles
Set type: tissue
Association: gene-tissue associations by differential expression of gene across tissues
Measurement: gene expression by in situ hybridization

High expression (1483):
MNT, RAB3A, H2AZ2, JSRP1, ZNF598, SLC35D4, C3orf70, CD34, ASF1A, DUSP26, SPIRE1, TMEM240, EBAG9, ACSS3, CLEC4F, PHF24, RTL1, ARL8B, DENND5B, ZMYND8, DLG1, SH3BP2, RAB28, LPCAT3, ELAC2,
FOXN2, SLC12A5, IFI35, SYN1, TBCE, CILK1, TIMM8B, MIMS2, SUMO2, TRA2A, PHF1, BBIP1, TMEM138, OVOS2P, GAL3ST1, CAMK1G, GPAM, RHOBTB2, BRSK1, NRAS, LYRM1, UNC13A, BOLL, RNF214, UCHL5,
FAM76A, KCNN4, PRKAA2, UVRAG, TSNAX, UBL5, ATG4C, MARCHF6, GMEB1, PSMD7, TIMM44, AGXT, ELL, ZFYVE27, AIMP1, YJU2, LCN12, NUDT5, HABP2, NMT1, POU3F2, RARS2, R3HDM1, TMED5, RD3,
TMEM120B, STX1A, PHKA2, NEIL3, ACP3, MOCOS, ZNF334, LOC728637, FRMD6, EDC4, SLITRK5, DHRS3, CLK2, MRPS16, ROM1, MYO9B, ACIN1, ACBD6, KIAA0319, RAI1, INTS9, AGMAT, RGS4, LGI1, PEX2,
HMGCR, ANKZF1, BAZ1A, ABHD14B, SMTNL1, SERPIND1, CTRB2, GPKOW, ATP5MK, RILPL2, PEX11G, LYAR, PPM1H, PIK3R5, ATP6V1G2, RHBDL1, F2RL1, RRM2, CCAR2, SDHC, MAT2B, DCTPP1, EED, MAPK11, VPS36,
GSC2, SACK1F, NR4A1, EIF2AK3, TIMM21, ACAP1, UTS2R, CD200R1L, DSN1, COX6B1, DRC4, VAPA, TAF5L, ADPGK, STAG2, TENT2, PER2, MINDY4, MRPL55, IFITM5, TFDP1, C16orf46, SLITRK1, FBRSL1, THNSL2,
HOXA6, ABCB6, L3MBTL3, FGA, SHARPIN, ABCA3, SNX12, WDFY4, CTSG, BCAS2, GID8, SLAMF6, ABL1, PPARG, ABHD6, GNL3, CREB3L4, POP1, KRT77, ZNF274, CACNG2, TMBIM4, TRIM38, CASP8, RBSN,
SBDS, NQO1, METTL25B, KLHDC1, ZNF428, ZNF280B, KLHL20, EGR2, BFAR, SPPL3, RTP4, FIBIN, VPS29, BKGD, CLK3, C7orf25, TBC1D20, BLOC1S1, BAG5, LOC101928220, GARRE1, YTHDC2, CFAP53, PAIP1, ZC3H11A,
C9orf40, SFTPA1, TRPM8, LIMD2, PAK6, TNFRSF13C, HOXC12, DCAF5, RNASEH1, ABHD12, MATR3, UBTD2, GIPR, ARHGAP32, PRICKLE2, PSMB3, IRX6, QRICH1, CCL17, UBE2Q1, MIB1, BSN, SOS1, HEBP2, BOP1,
PIBF1, CD8A, STX12, KLK5, MRPS6, DACT2, SMCO2, CAPZB, VGF, IRGQ, RPS6KA3, CABLES1, STARD3, AMMECR1L, DYM, SORL1, KRT1, VPS8, CNBD2, TAOK1, IFT56, MANSC4, PTX3, KNSTRN, CDK9,
HIF1AN, URI1, TVP23B, YKT6, LTB, BCDIN3D, B3GNT7, ZC3H10, KIAA1549L, GIPC1, TNNT3, SUGCT, ASAH1, NEURL4, CASP7, LRRC45, TTYH3, NECTIN3, MYRIP, FOXN4, PHACTR1, NCAPG, CRACR2B, CTNND1, CAV2,
FAM110D, PCDHGB6, PROZ, TFRC, DAPK3, BRIP1, PDCD10, NOC4L, LACTB, GPA33, PSMA5, PLAUR, USP34, IGSF9B, C16orf90, PLEKHA4, ATF6, COG4, HPGDS, FLOT1, ANK3, ZDHHC8, GTF3C4, VGLL4, OTUB2,
CIMIP2B, LMTK2, MTARC2, PDZRN3, ALOX12, SNX5, GSTK1, DUSP6, ASPSCR1, ZNF800, PTRH1, KLHL30, SNTG1, OGA, KRT82, DCAF12, DIS3L2, SLC4A11, CACNB3, POLR3H, AKIRIN1, NFYB, LPAR5, PPP2CB, UIMC1,
CBX6, ECT2, SSU72, TNRC18, NMD3, FAR1, ENTPD7, TBC1D13, GALNT7, HARBI1, PRPF39, DCTN6, MRPL58, VGLL2, ARNT, DPF1, ARL11, CD6, GRHL2, SLC17A5, CEP95, TTLL1, EFHD2, PPP1R15B, MPIG6B,
PPP1R14D, PPAT, RAD23B, GPR34, ADRM1, SLC30A2, FBXL19, RBFA, ZNF436, CDH26, SFMBT1, PTPN23, STARD8, HMX2, TMEM86A, SIK2, ZC3HAV1, DR1, TRAPPC6A, CNEP1R1, COMMD4, YIPF3, FAM133B, ACSM3, SERINC1,
CDCA8, FH, MAP9, SSR4, PLA2G4B, MRPL18, TOMM22, ARFGAP3, RNF10, BCL9, EIF4E, CD40, SLC39A1, DUSP14, XPA, TBPL1, CNTN3, METTL4, IL23A, FARP1, SFRP4, DNASE1L1, JDP2, TYRP1, IL13,
SSBP1, LUZP2, WNT10A, MINPP1, MNX1, DNAJC8, XRN2, URB1, TMEM119, MICAL1, MTX1, HOXB1, SAFB, C17orf58, TNFRSF19, FADD, CRY2, BIRC7, THBS4, MSC, FBXW7, PCK2, NMI, SKP1, DNASE2B,
RBFOX2, ALG6, SYNPO, NMRK2, ZNF282, GATA6, ZBTB11, TBC1D19, TFAP2B, TRIM54, CNPY4, PPP1R37, IHH, PPM1B, RRAGD, HIPK3, PIGC, HNRNPR, TMEM17, RAB6A, PPP1R9B, GXYLT1, PUDP, SPRED1, SLC25A13,
TRAPPC1, CLIC1, GSG1L, API5, GLIS1, MLLT10, WDR5, OXNAD1, IL5, MLPH, RPUSD1, MPV17, FAM32A, CMKLR1, KPNB1, RAVER1, OLFM2, HOXC13, SMOX, SNTB2, SERPINF2, RNF6, CALHM6, COIL, SMG7,
RTN4, VTI1A, LNPK, CLBA1, MLIP, SAA1, SPAG6, HECW2, ALAS1, MAFF, RASSF3, RIPOR1, PTPRK, TLE6, SKIC8, CDCA2, XRCC4, SPATS2L, SNAP25, WDR26, ZNF76, RAB7A, IFNE, POLR1C, FBXW11,
POLR2J, ZNF652, B4GALT6, CENPH, SLC25A21, GSTM2, DUSP3, SETD5, DAB2IP, ZKSCAN8, MAPK4, CCDC148, CCDC9, TNPO3, LRWD1, TGM4, NKAP, LTB4R, MYOG, PCK1, TAAR6, ARL4D, USP2, ZBTB26, ARIH2,
CCDC70, BLOC1S4, ACYP1, BFSP1, PTK2, CCR7, SEC22A, CKLF, SELENOK, UPF3A, YBX2, CBFA2T2, CCDC138, MAPK14, FAAH, TTC8, METTL3, CATSPERZ, EIF4EBP1, UEVLD, PIM3, RCOR1, PRSS16, MCL1, ALG3,
SKIC2, TNNC1, SLC16A5, DNAH5, SPRY2, HS6ST3, TRAM1L1, BCL7A, CCDC59, LMBRD2, RPA2, MAN1A2, INTU, REX1BD, SNX9, VDR, SRSF6, CLEC18B, POU4F2, LARP1, SFTPD, CFAP276, GTF2F1, CRK, GGA1,
BIRC2, SLC10A7, MADD, LY6E, EFCAB6, LCLAT1, IGSF6, NOP56, SHTN1, EIF3G, CCDC33, ELOA, CAMSAP2, TRMT61A, ARL8A, SINHCAF, PPIF, BCOR, HNRNPUL2, POLI, SPRED3, PADI4, ARID4B, SLC9A4, EDEM2,
SLC19A3, HINT2, BORCS7, NPNT, CDADC1, IREB2, HERC4, SLC52A2, HOXB8, CHMP6, TFIP11, PKHD1, UHRF2, BAG4, NKPD1, PPP1R3C, HOXD3, SNRNP70, SSB, METTL1, WNT9A, SLC12A6, RALY, CFAP184, CLDN9,
ACTR1B, UCMA, PABPN1L, POP7, ANKRD42, HEG1, SMIM24, CES3, HOXB3, ARHGEF39, TMOD4, BIRC6, SSTR5, TIGD5, UPB1, KCNB1, CDC34, HNRNPL, CCHCR1, TMEM220, DMTN, ELAPOR1, FYB1, UBTF, NFATC4,
NAXE, UCP1, CNTF, IGFN1, PPIC, RBM15B, LACC1, SRMS, DCTN5, SUDS3, HIPK4, TG, ASGR2, SLC44A3, AREG, DEF6, KLHL42, DUSP9, USP44, TMA7, CCL20, HNRNPDL, CTU1, TAS2R42, RTBDN,
LRRC32, NDUFS4, NME6, ZNF43, AMZ1, GATB, KSR1, AFAP1L1, LRRC56, CACNG3, CHRM3, FERRY3, SPRY1, FIRRM, SLC10A3, APOBR, PGBDF, PYCR2, BBOX1, BSX, CPA5, FCSK, ABCA8, ZNRF4, RFLNB,
ATF7, HTRA2, PTPN6, ZBTB45, APOB, VPS51, SERP2, TMEM14A, UPP1, STARD7, VPS37B, RAPH1, EIF2B2, PIP5K1C, PIH1D1, FAM167B, TSGA10IP, PTGS2, MYO1B, H2BC17, SYNPO2L, SKP2, TOE1, XPNPEP1, SEC14L1,
YLPM1, MRPS33, IFFO1, REC114, CHIT1, POLR3D, CNFN, MAP3K10, BCL2L11, CCDC166, EPS8L3, TPD52L2, C11orf86, CUEDC1, SRPK1, ATP1B4, F7, TRRAP, NOCT, FGF6, ERF, WDR82, DLGAP3, ATAD1, MMRN1,
ABHD14A, WRAP53, GCK, EGLN1, FHIP1B, OBSCN, PDCD4, GFOD1, ARFGEF3, XTBD1, PRRG3, UBL4A, TFPT, LRRC2, FOXO3, ARNT2, ARAP3, POLA2, ADAM19, POC1A, FCN1, DPYD, SKAP2, HPCA, SPATA31F1,
KHSRP, VNN1, SETD2, BORCS6, METTL8, ATG9A, IRF2BP1, RAD51C, LIG4, YRDC, TCEAL5, FBXO4, VMA22, PDE8B, PUS3, DPEP3, USP10, PCDHGC5, CIB4, FLVCR1, CD72, ENC1, BRWD3, RPP25, HAND1,
MAD2L2, OBP2B, HIF1A, AVEN, RAB17, CAMTA2, PDPK1, CD47, ZNF205, FANCG, SHC2, EMILIN3, NCAPH2, SLC25A44, RORB, CYTL1, KIF22, BANP, DMP1, DBT, CUL1, LRATD1, UBR7, CDK10, MTHFD1L,
ZNF180, OR5J2, TAS2R14, WDR83, RBM20, POF1B, APBA3, PADI3, IL10RA, NUDCD3, SRPK2, MALSU1, JCAD, RBKS, RASL11B, OR10S1, HLA-A, RHBDF1, ELF2, THAP1, BACE2, ARK2C, COA5, SLC30A4, ACVR1C,
NAPA, SERTAD1, DOHH, OR51I1, CHAC2, BICDL2, DPP8, FBXO22, TRPV2, HOXA3, TFAM, DIO2, SNX24, CDPF1, NUDT16L1, UBE2E1, ING2, TCAF2, RBM26, RBM34, B3GNT3, SYF2, EFNB1, HOOK1, MYO1E,
INTS15, STK25, ST14, TMEM121B, SLC6A17, MAP1B, TMEM68, BSDC1, PDP1, TMEM131, CDT1, TAMM41, VMAC, SUSD3, TMCC2, LYSMD2, GCA, TIPE1, ALPK1, ARV1, EME1, TNKS2, PTEN, DMBT1, LCK,
AGR3, GRIK4, PFKP, UQCRQ, FLAD1, INSM2, TTLL11, ASRGL1, SAMD15, DAB2, TXNDC15, NUDT9, TMEM167B, STAT4, AKT2, VOPP1, NEDD8, RTN4R, IFT38, CPSF6, C1orf210, TMEM215, RAB11B, RBBP4, ZNF410,
DAPK2, P2RX3, SETD3, SLC2A13, MTERF1, TUSC1, TOGARAM2, ASCL2, MYL1, TMEM132D, FKBP15, NOTCH4, HSD3B2, ADRB1, SUSD4, FAM171A1, MLEC, TMEM63C, TPI1, MAGI3, COA8, EXT2, NUSAP1, TCOF1, BTBD10,
PLOD2, ST3GAL5, MED30, KDM4C, PREX1, GTSE1, EHHADH, GPR160, CBLB, NUDT14, LOC101929327, HAUS2, U2AF2, PCDHB4, PHF8, MRPL40, UGT1A3, TPR, PODN, CCDC28A, PSMB8, FSCN1, NPM2, SFRP5, HLCS,
GPR20, KDM5C, TRAK2, PSMB10, TMEM196, TIMM10B, KRT35, MAGI2, PHLPP2, TBC1D10A, POLR3C, TIMM17B, IFT172, CSTF2T, TLCD3A, MTA1, WDR37, GPR61, ANXA11, IL1RAPL2, PCDHB14, RSF1, BYSL, SFXN3, TEAD2,
LIPK, TFE3, NPPC, ZDHHC2, OTUD6A, MYBPH, CLEC11A, SSNA1, FAM124A, ZNF407, SH3GLB2, TBCB, ICAM2, KLHL40, TMEM151A, CYP4F8, C11orf58, GOLGA7B, NCF4, FAM110A, SH2B1, EFCAB9, NOB1, CCR9, SPRYD3,
TET3, TP53RK, DCBLD2, FBXW5, SPP2, MUC20, PDCD1LG2, LSR, FST, ETV4, LETM2, DCLRE1C, NAGPA, EDN2, ZNF446, TSGA13, BRD7, PIN4, COCH, RPP25L, PWWP2A, RIMS1, SAMD7, KLF8, CD300E,
RFC5, TBCCD1, PANK1, AMZ2, FGF19, ZNF790, GIMAP8, FTMT, STX6, TCEAL6, ENDOV, CCNG2, SNAI2, CELA2A, LASP1, XAB2, S100A9, VTI1B, LRRC41, MYLIP, RAD52, TBL1X, SEPTIN1, DERL2, BNIP1,
YPEL3, MYCBP, SEPHS1, EIF2AK2, VPS45, SCN9A, RNF38, PRRC2B, EPB41L2, LOC100129924, ZAR1, TIPE2, FCF1, RANBP9, ZNF319, OSBPL8, RITA1, CYB5R4, ECI1, ABCC8, C14orf39, R3HDM2, ARL13B, CCNT1, ZNF830,
CGGBP1, CD19, LRRC73, PATZ1, IL27, MIXL1, GATAD2A, GAB2, AMOTL2, CA11, MAPK7, CFAP410, ZNF585A, CCKBR, NECTIN1, LRRC8B, GP6, RNF146, GPR18, SH3GL2, ZSWIM2, CAD, LIN7A, CIRSR, CACNG1,
IFFO2, FRAT2, RAB5IF, ZNF710, PRAG1, PPP2CA, MCUR1, RBPJ, KALRN, OSBPL10, CLSPN, IRAK1BP1, PTPN5, SNAI1, AK9, ACBD7, GADD45A, YIPF4, OTUD7B, LIN7B, ZBTB10, LY6D, GIGYF1, PNMA2, PRRG1,
TMEM82, TAF11, HIC1, ARK2N, TAS2R13, ZNF267, TMEM106A, CLINT1, FKBP1A, SNRNP35, VPS26C, AIPL1, TMEM117, VPS26A, FAM174A, PXDN, F11R, DHX38, XKR8, SH3RF3, UBALD2, RPGRIP1, TMPRSS11E, POLR3A, GPR21,
ADAP1, GATAD2B, EPHA4, STUB1, PRR15, RIPPLY3, MMP12, LYG2, TCP11L2, PIP4K2C, EFHB, TUBGCP6, MRPL36, NCOR2, CDH12, DNAJB5, VAMP8, RICTOR, PPIA, SLC22A15, EEPD1, FEZF2, SOX30, EPOP, OTOL1,
HIVEP3, DGKH, HK3, SCYL1, CD7, ADAMTS8, TNS3, ZNF382, TAF13, METTL23, MAEL, ZNF697, SAG, NXN, PTK6, OSGEP, LDHA, HACD2, GTF2H4, VCF1, CYP2C8, FBXO42, DNAJB13, ENSA, MFAP3,
H2BC18, AP4B1, PLCG1, NHS, IQGAP3, GPR174, SPDEF, AKR1C3, GLOD4, TAF6L, EZH2, GMIP, DBN1, TERT, DDR2, SHISA5, CNPY3, EIF3I, ADGRF3, EGR1, LRRC57, LINGO2, RLF, TRAPPC14, LPCAT4,
OAS2, ZFAND4, RBM14, P3H4, STRC, MIOX, ADAMTS13, CPPED1, BCL2L13, PAK5, RTP1, COX20, FOS, ADAM20, ZC3H18, EFNA5, GMPPB, ABCD2, PLA2G4F, ACTB, P2RY6, ANKRD44, CLEC4G, GRB2, PDK1,
KCNH5, SYMPK, AQP8, NSRP1, CNNM4, OR51F2, PAM, RNF145, RALGPS1, NWD2, CSRNP1, ZC3H14, YBX3, NCDN, MON1A, NDUFAF3, FAM228A, EQTN, REPS2, RXYLT1, GRB7, HELZ, LRP4, TEX28, CD300LB,
ZNF667, IGF2BP2, IL17RE, FGF8, PER1, SFRP1, FDXR, UBL3, TMED6, COX17, FFAR3, ZP1, WDR44, ADAM2, KRTAP15-1, CAV3, RPAP3, ST6GALNAC1, CALML5, POLR1H, CLYBL, TSPAN5, LSM6, SCYL2, TDP1,
CELF5, ATG14, LECT2, SLC34A3, EFHC2, STAMBP, ARPP19, NIBAN1, TUT4, SLC27A5, NCCRP1, DNTTIP2, HCFC2, G6PC2, EFNA1, DLGAP2, ARHGEF9, NMB, FNDC10, LYPLA2, ARID4A, GMPR2, SLC30A7, PKNOX2, HOXD12,
DCXR, MAN2A2, SPRY4, FBXL16, BTBD8, MAPKAPK3, SDR42E1, MEN1, KIFAP3, RTF2, SMARCA2, CABIN1, DOCK3, RRP7A, NFKBID, OAZ3, STEEP1, NSG2, MEGF9, RPE, SET, ZC3H3, NECAP2, PRR14, PRSS46P,
OR52B2, UNC13B, SBNO1, NHLRC3, MAP10, SDHB, BPTF, SLC35C1, NKTR, VPS9D1, ZNF236, URM1, SH2D5, CCL2, PLCXD3, PITX1, OSBPL2, H3C15, ARL15, AMPD1, RAB3D, CACTIN, RARRES1, AGPAT1, FCHO1,
COQ9, MYSM1, FSTL4, FETUB, RUVBL1, ISM1, NYX, CYSLTR2, USP7, CELF3, RASGEF1B, VIPAS39, CSNK1D, RPL7L1, DLX3, MAK16, DPY19L1, ABCG8, KLF9, ATG12, ZC3H7B, SH3BP1, ATXN7L2, HSPA1L, LHX2,
NKAPL, DOP1B, GIMAP4, CCN1, GLMN, HMGCL, USP43, HACL2, IL17RA, MLYCD, CALB1, NUDT22, FMN2, HSBP1, SLC46A1, ROS1, STOM, OVCH2, SRA1, TTI2, DUSP29, TIMM23, POFUT4, CHRND, CENPM,
GDF6, ZNF280D, PPFIA2, FBXO45, RUNDC3B, HORMAD2, C8G, FBXO41, WASHC3, CHEK2, MMS22L, C15orf61, NR4A3, SLC35A4, SSH1, JAZF1, EIF2B4, MRPL27, TAS2R4, SPOUT1, TTC28, PIEZO1, ETV6, CFAP36, VIRMA,
LRRC43, UNC50, C2CD4C, ARHGAP9, IL2RA, ADIPOQ, PKN3, OR11A1

Low expression (146):
- CYFIP2 (cytoplasmic FMR1 interacting protein 2)
- PKIA (cAMP-dependent protein kinase inhibitor alpha)
- AP2A1 (adaptor related protein complex 2 subunit alpha 1)
- CYP20A1 (cytochrome P450 family 20 subfamily A member 1)
- TMEM8B (transmembrane protein 8B)
- ATP2A2 (ATPase sarcoplasmic/endoplasmic reticulum Ca2+ transporting 2)
- STX2 (syntaxin 2)
- SH3BP5 (SH3 domain binding protein 5)
- ATP1A4 (ATPase Na+/K+ transporting subunit alpha 4)
- GP1BA (glycoprotein Ib platelet subunit alpha)
- IMPG2 (interphotoreceptor matrix proteoglycan 2)
- CELA1 (chymotrypsin like elastase 1)
- PLIN3 (perilipin 3)
- SOX2 (SRY-box transcription factor 2)
- BAMBI (BMP and activin membrane bound inhibitor)
- NUP58 (nucleoporin 58)
- SLC7A6 (solute carrier family 7 member 6)
- CMA1 (chymase 1)
- DOCK8 (dedicator of cytokinesis 8)
- CD164 (CD164 molecule)
- VWA2 (von Willebrand factor A domain containing 2)
- ERLIN2 (ER lipid raft associated 2)
- RAB29 (RAB29, member RAS oncogene family)
- SLC34A1 (solute carrier family 34 member 1)
- ENKUR (enkurin, TRPC channel interacting protein)
- MBD3L1 (methyl-CpG binding domain protein 3 like 1)
- DECR1 (2,4-dienoyl-CoA reductase 1)
- CITED2 (Cbp/p300 interacting transactivator with ED-rich tail 2)
- UBR4 (ubiquitin protein ligase E3 component n-recognin 4)
- ACSL6 (acyl-CoA synthetase long chain family member 6)
- CMKLR2 (chemerin chemokine-like receptor 2)
- CRYBA2 (crystallin beta A2)
- APOE (apolipoprotein E)
- SLC9A8 (solute carrier family 9 member A8)
- PHGDH (phosphoglycerate dehydrogenase)
- RNF216 (ring finger protein 216)
- ITM2B (integral membrane protein 2B)
- SLC25A33 (solute carrier family 25 member 33)
- AHCYL2 (adenosylhomocysteinase like 2)
- H1-8 (H1.8 linker histone)
- EXO5 (exonuclease 5)
- NPM3 (nucleophosmin/nucleoplasmin 3)
- EVI2B (ecotropic viral integration site 2B)
- OSTC (oligosaccharyltransferase complex non-catalytic subunit)
- ATPSCKMT (ATP synthase c subunit lysine N-methyltransferase)
- LRBA (LPS responsive beige-like anchor protein)
- CTRL (chymotrypsin like)
- ARL14EP (ARF like GTPase 14 effector protein)
- CYSRT1 (cysteine rich tail 1)
- CYP4F12 (cytochrome P450 family 4 subfamily F member 12)
- POLD1 (DNA polymerase delta 1, catalytic subunit)
- TCF19 (transcription factor 19)
- RNF213 (ring finger protein 213)
- INHBC (inhibin subunit beta C)
- CMPK2 (cytidine/uridine monophosphate kinase 2)
- TCP11X2 (t-complex 11 family, X-linked 2)
- DPYS (dihydropyrimidinase)
- ALDH1L1 (aldehyde dehydrogenase 1 family member L1)
- ZBTB7A (zinc finger and BTB domain containing 7A)
- PHF14 (PHD finger protein 14)
- PHKG1 (phosphorylase kinase catalytic subunit gamma 1)
- RMDN2 (regulator of microtubule dynamics 2)
- CD247 (CD247 molecule)
- FKBP9 (FKBP prolyl isomerase 9)
- VPS35 (VPS35 retromer complex component)
- ZNF560 (zinc finger protein 560)
- CLDN10 (claudin 10)
- OXCT1 (3-oxoacid CoA-transferase 1)
- RHBDD2 (rhomboid domain containing 2)
- ISLR (immunoglobulin superfamily containing leucine rich repeat)
- BTC (betacellulin)
- ADGRE5 (adhesion G protein-coupled receptor E5)
- KCNE3 (potassium voltage-gated channel subfamily E regulatory subunit 3)
- IQCF1 (IQ motif containing F1)
- S100PBP (S100P binding protein)
- SLAMF7 (SLAM family member 7)
- CBX5 (chromobox 5)
- KYAT1 (kynurenine aminotransferase 1)
- MIMS1 (mitochondrial inner membrane structural 1)
- SLCO3A1 (solute carrier organic anion transporter family member 3A1)
- ASPN (asporin)
- LMBR1L (limb development membrane protein 1 like)
- MACROD2 (mono-ADP ribosylhydrolase 2)
- FBXO44 (F-box protein 44)
- PAIP2 (poly(A) binding protein interacting protein 2)
- TMEM185B (transmembrane protein 185B)
- CASK (calcium/calmodulin dependent serine protein kinase)
- KCNH2 (potassium voltage-gated channel subfamily H member 2)
- LOXL4 (lysyl oxidase like 4)
- AAR2 (AAR2 splicing factor)
- CAPN9 (calpain 9)
- MOB3B (MOB kinase activator 3B)
- ATP2B3 (ATPase plasma membrane Ca2+ transporting 3)
- GNAI3 (G protein subunit alpha i3)
- PGF (placental growth factor)
- MTSS1 (MTSS I-BAR domain containing 1)
- RAB13 (RAB13, member RAS oncogene family)
- OR7A17 (olfactory receptor family 7 subfamily A member 17)
- RPN2 (ribophorin II)
- AXIN1 (axin 1)
- NSUN3 (NOP2/Sun RNA methyltransferase 3)
- SRPRB (SRP receptor subunit beta)
- GTF3C1 (general transcription factor IIIC subunit 1)
- SERTAD4 (SERTA domain containing 4)
- SCAMP1 (secretory carrier membrane protein 1)
- PPP6R1 (protein phosphatase 6 regulatory subunit 1)
- ZNF786 (zinc finger protein 786)
- FCGR2A (Fc gamma receptor IIa)
- PGM1 (phosphoglucomutase 1)
- KBTBD11 (kelch repeat and BTB domain containing 11)
- TINAG (tubulointerstitial nephritis antigen)
- ATN1 (atrophin 1)
- SOD3 (superoxide dismutase 3)
- CCNH (cyclin H)
- CCR6 (C-C motif chemokine receptor 6)
- BCAN (brevican)
- NHP2 (NHP2 ribonucleoprotein)
- GJC3 (gap junction protein gamma 3)
- EVI2A (ecotropic viral integration site 2A)
- ATRX (ATRX chromatin remodeler)
- PCSK6 (proprotein convertase subtilisin/kexin type 6)
- ARMH4 (armadillo like helical domain containing 4)
- ARL6IP1 (ARL6 interacting reticulophagy regulator 1)
- CAB39L (calcium binding protein 39 like)
- TEKT3 (tektin 3)
- UBE3A (ubiquitin protein ligase E3A)
- CAPS2 (calcyphosine 2)
- GORASP2 (golgi reassembly stacking protein 2)
- TSR2 (TSR2 ribosome maturation factor)
- ACY3 (aminoacylase 3)
- POLR2B (RNA polymerase II subunit B)
- FABP5 (fatty acid binding protein 5)
- ELOVL3 (ELOVL fatty acid elongase 3)
- TLR7 (toll like receptor 7)
- HOXA5 (homeobox A5)
- PSMB5 (proteasome 20S subunit beta 5)
- ETNK1 (ethanolamine kinase 1)
- LRRC20 (leucine rich repeat containing 20)
- ALKBH2 (alkB homolog 2, alpha-ketoglutarate dependent dioxygenase)
- SLC16A4 (solute carrier family 16 member 4)
- SUV39H2 (SUV39H2 histone lysine methyltransferase)
- PDGFRB (platelet derived growth factor receptor beta)
- CDIN1 (CDAN1 interacting nuclease 1)
- LRIG1 (leucine rich repeats and immunoglobulin like domains 1)
- PPP4C (protein phosphatase 4 catalytic subunit)
- PCYT2 (phosphate cytidylyltransferase 2, ethanolamine)
